NONHSAG023786
Homo sapiens, miEAA, NPInter mature

microRNAs (4):
- hsa-miR-212-5p
- hsa-miR-877-3p
- hsa-miR-876-5p
- hsa-miR-500b-5p
